# tRNA transcription

Organism: Danio rerio
Source: ZFIN single-gene phenotypes, by affected structure or process
Aspect: biological process

The synthesis of transfer RNA (tRNA) from a DNA template.

Genes whose perturbation gives this phenotype (1):
- polr3b (polymerase (RNA) III (DNA directed) polypeptide B): (disrupted) polr3b<m74/m74> ZDB-PUB-071210-2

Identifier: GO:0009304
Parent terms: is a DNA-templated transcription; is a tRNA metabolic process
